positive regulation of cellular component organization
Saccharomyces cerevisiae S288C, Gene Ontology annotations

Any process that activates or increases the frequency, rate or extent of a process involved in the formation, arrangement of constituent parts, or disassembly of cell structures, including the plasma membrane and any external encapsulating structures such as the cell wall and cell envelope.

Identifier: GO:0051130
Synonyms: positive regulation of cell organisation; up regulation of cell organization; up-regulation of cell organization; upregulation of cell organization
Parent terms: is a positive regulation of cellular process; is a regulation of cellular component organization
Regulates: positively regulates cellular component organization
Child terms with annotated genes: positive regulation of organelle organization (93); positive regulation of protein-containing complex assembly (42); positive regulation of protein-containing complex disassembly (9); positive regulation of endocytosis (23); positive regulation of phospholipid translocation (1); positive regulation of cell septum assembly (4); positive regulation of supramolecular fiber organization (32); positive regulation of ascospore-type prospore membrane formation (4)
Aspect: biological process
Evidence codes: IEA electronic annotation

Genes annotated directly (1):
- BEM1 (phosphatidylinositol-3-phosphate-binding protein BEM1): involved in, IEA

Further genes annotated to more specific terms (148):
SUB1 SPS1 SPC19 FPK1 SYP1 MHR1 BIM1 RPT6 UFD2 EFM2 CDC48 POB3 SPC34 ROM2 RIM1 DAD3 DBF4 SBA1 LAS17 BUD6 GLC7 HAL5 DST1 PIK1 MDV1
RHO4 TIF4631 CPR1 MYO3 AMA1 NTG1 CMD1 SPO77 CDC33 TEM1 TDA2 PAN1 RHO3 NAP1 GIC2 TIF2 ESS1 PKH1 DED1 THO1 KIN28 SCD5 DAD2 GCN4 SED5
MND2 ALY2 DAD4 UBP2 FIS1 ARC40 ATG11 RIM101 CDH1 MTQ2 FKS1 ATG17 TWF1 TOR2 CDC20 PFY1 HSP82 HEM1 RPT1 ADR1 SRV2 NDJ1 PPH21 RPT3 HSL7
CDC7 SPC110 DAM1 RPT4 KSS1 VRP1 ABP1 MYO5 SLG1 DBP1 CDC14 CDC16 APC2 SLT2 VPS45 FKH1 TRM112 ROD1 YCK2 CDC23 ASK1 RPT5 MIC27 FIN1 AIM44
AIM21 SAT4 CLC1 RAI1 APC5 SPT16 SEC1 SGO1 RTS1 PKC1 ALY1 PKH2 HRR25 CCL1 REF2 DAD1 APC11 SPO13 ROG3 LDB19 SGF73 PPH22 SIR4 YVH1 ATG18
HOP1 CAF20 CRN1 TUS1 PSD1 TIF1 CDC15 YCK1 HSK3 SLY1 BUL2 RHO1 BUL1 RSP5 RCF2 RAT1 SET1 ARF1 AIP5 CDC55 TIF4632 DUO1 SWI6
